# WT1 (WT1 transcription factor)

Organism: Homo sapiens
Source: ChEA3 tissue library, pancreas
Content: genes co-expressed with the factor in samples of this tissue

Co-expressed genes (300):
SGO2, RRM2, RPF2, ERCC6L, BUB1, NEK2, MYBL1, TTK, DEPDC1, MT1L, CEP57L1, KNSTRN, INTS13, PARPBP, BUB3, FBXO5, OIP5, NOC3L, RGS20, KIF4A, WDR12, CEP55, MELK, VIM, LIN9,
MCOLN2, CENPI, PIMREG, DUXAP8, TYMS, SPDL1, ADORA2B, HJURP, CENPA, RUMY4, DBF4, AIFM1, NDC80, PSMC4, MND1, CCT6A, C1QBP, PPIA, CIP2A, HMMR, TMEM278, MAD2L1, GATA2, DLGAP5, ARHGAP11A,
KIF11, NPM1, CDCA7, MTFR2, DKC1, RUMY1, CCT4, MSH2, RAD54B, FAM216A, RUVBL1, ZWILCH, DNAJC9, RFC4, GLRX3, TBCE, RASL11A, KLHL4, CHCHD3, BIRC5, ANP32E, NDC1, EIF3K, PTTG1, KRR1,
NUDT1, CKAP2, CDCA8, ATF5, BCCIP, PRIM2, MT1A, RPP40, CENPW, CBX3, BUB1B, CCNB1, CENPH, PBK, NUSAP1, HOXC12, FBXO27, PCOLCE2, CENPN, AURKA, TCP1, PCLAF, HOXC13, DCAF13, NUF2,
KIF14, EBNA1BP2, HAT1, DTL, LYAR, HHIPL2, NOP58, AC008427.2, KIF23, ALX4, PRAME, RUMY2, GINS1, KIF20B, RFLNB, UTP18, CYCS, C5orf34, PPIH, NCAPG, PIGX, EIF3EP1, DNA2, HASPIN, CCNB2,
TIMM8A, HENMT1, ANLN, WDR75, RNF182, CLTA, GBX2, G2E3, SLC35G1, FBL, PAF1, TIMM50, CABYR, NRROS, GPSM2, CHEK1, SDHB, UBE2S, PRIM1, TXNDC2, KNL1, MRPL3, LTV1, ZNF215, DDIAS,
CCNA2, KPNA2, TFAM, TRIP13, RPS16, ZNHIT6, CDC25C, KIF2C, SKA1, FAM81A, CDK1, CENPL, HOXB7, CGAS, RP11-834C11.12, PMS2P10, BRIX1, PLK4, PMS2P1, PNO1, ZMYM1, POLR2D, ORC5, EIF3M, RPA1,
PRMT3, BAG2, KRT32, HYLS1, C9orf40, MIX23, CSTF2, SHCBP1, RP11-125H8.1, SEH1L, RP11-80H5.5, PCNA, DLGAP1, PAX2, MRPL15, CHORDC1, ACTL6A, KIF18A, CTB-14A14.2, RP11-564D11.3, SUV39H2, FOXO1B, AUNIP, TPX2, SGO1,
SLC35F2, EXO1, TAF5, DHFR, CCDC74A, CYB5R2, PSMA4, ORC1, RFC3, MRPL37, CH17-264B6.4, CKAP2L, CDC7, CDK7, ORC3, NUP43, C18orf54, ECHDC1, NOLC1, ATP8B3, CKS1B, CARD18, PSMD4, ECD, PMCH,
USP39, JPT1, NRIP3, ELOVL2, CCT5, PRC1, MRPL39, HSPD1, CEP20, HMX3, CACYBP, STIL, TRIM60P18, RAN, CENPK, POLR1E, UBE2G1, UTP14A, NUDT19, ELMOD1, SPDYE17, SMS, NCBP2, NUDT11, PDCD2L,
NCAPH, ACOT12, DSCC1, PSRC1, AIMP2, FIGNL1, SPAG5, NIFK, ZC3HC1, HELLS, DNAJC2, BARX1, RP11-501C14.7, CIMAP1D, RAD51AP1, TMEM237, TIMM21, CPSF3, RDM1, CCT2, HOXC10, GLA, UBE2E3, NUP88, MED29,
HMX2, CEP19, RP11-561N12.1, NUP107, YWHAQ, UCK2, DCUN1D5, PRRX2, LYPLA1, CNOT9, APOBEC3B, MALSU1, HSPE1, USP1, CTPS1, RACGAP1, WDR76, GLO1, NME1, MIS18A, RBFA, B4GALNT1, MRTO4, RP11-126O22.1, NPM1P9
